# reactive nitrogen species metabolic process

Organism: Arabidopsis thaliana
Source: Gene Ontology annotations
Aspect: biological process
Evidence codes: IEA electronic annotation; IMP mutant phenotype

The chemical reactions and pathways involving a reactive nitrogen species.

Genes annotated directly (2):
- KEA1 (K+ efflux antiporter 1): acts upstream of or within positive effect, IMP PMID:33485149 | involved in, IEA
- KEA2 (K+ efflux antiporter 2): acts upstream of or within positive effect, IMP PMID:33485149 | involved in, IEA

Further genes annotated to more specific terms (21):
- AT1G20640 (Plant regulator RWP-RK family protein)
- AT1G31690 (Copper amine oxidase family protein)
- AT1G64530 (Plant regulator RWP-RK family protein)
- AT1G76350 (Plant regulator RWP-RK family protein)
- AT2G17150 (Plant regulator RWP-RK family protein)
- AT4G35270 (Plant regulator RWP-RK family protein)
- AT4G38340 (Plant regulator RWP-RK family protein)
- CML38 (calmodulin-like 38)
- CuAO1 (Copper amine oxidase family protein)
- EMB2024 (NagB/RpiA/CoA transferase-like superfamily protein)
- FUM2 (FUMARASE 2)
- GLN1.3 (glutamine synthetase 1.3)
- GLN1;4 (glutamine synthetase 1;4)
- GSR 1 (uncharacterized protein)
- GSR2 (uncharacterized protein)
- NIA1 (nitrate reductase 1)
- NIA2 (nitrate reductase 2)
- NIR1 (nitrite reductase 1)
- NLP7 (NIN like protein 7)
- NOA1 (P-loop containing nucleoside triphosphate hydrolases superfamily protein)
- RCD1 (WWE protein-protein interaction domain protein family)

Identifier: GO:2001057
Synonyms: reactive nitrogen species metabolism; RNS metabolic process; RNS metabolism
Parent terms: is a metabolic process
Child terms with annotated genes: nitrate metabolic process (17); nitric oxide metabolic process (6)
